Phenotype: yolk synthesis variant
Species: Caenorhabditis elegans
Database: WormBase phenotype annotations
Description: Variations in the generation of the nutrient protein produced by intestinal cells and secreted by them into the pseudocoelom, from which it can be shared with other tissues in the body compared to control (Wormatlas).
Identifier: WBPhenotype:0000416
Parent terms: is a intestinal physiology variant
Child terms with annotated genes: yolk synthesis in males (1)

Genes whose perturbation gives this phenotype (8):
- ceh-60 (Homeobox protein ceh-60): (allele) WBPaper00048783
- daf-2 (Insulin-like receptor subunit beta;Protein kinase domain-containing protein;receptor protein-tyrosine kinase): (allele) WBPaper00039871
- fem-3 (Sex-determination protein fem-3): (allele) WBPaper00039871
- ifc-2 (IF rod domain-containing protein;Intermediate Filament, C;Intermediate filament protein ifc-2): (RNAi) WBPaper00031849
- lrp-2 (EGF-like domain-containing protein): (allele) WBPaper00048783
- pitr-1 (Phosphate transporter): (allele) WBPaper00049853; (RNAi) WBPaper00049853
- unc-62 (Homeobox protein unc-62): (RNAi) WBPaper00042092
- vrp-1 (Vitellogenin Regulating Protein): (allele) WBPaper00048783

Further genes annotated to more specific terms (1):
- mab-3 (Protein male abnormal 3)
